# non-motile cilium

Organism: Xenopus laevis
Source: Gene Ontology annotations
Aspect: cellular component
Evidence codes: IEA electronic annotation

A cilium which may have a variable array of axonemal microtubules but does not contain molecular motors.

Genes annotated directly (1):
- nphp4.2.L (nephronophthisis 4, gene 2 L homeolog): located in, IEA

Further genes annotated to more specific terms (36):
- arl3.S (ARF like GTPase 3 S homeolog)
- arr3.L (arrestin 3, retinal (X-arrestin) L homeolog)
- cdc14a.L (cell division cycle 14A L homeolog)
- cdc14a.S (cell division cycle 14A S homeolog)
- cdc14b.L (cell division cycle 14B L homeolog)
- cdc14b.S (cell division cycle 14B S homeolog)
- cfap410.S (cilia and flagella associated protein 410 S homeolog)
- cib2.L (calcium and integrin binding family member 2 L homeolog)
- cib2.S (calcium and integrin binding family member 2 S homeolog)
- dcdc2.L (doublecortin domain containing 2 L homeolog)
- dcdc2.S (doublecortin domain containing 2 S homeolog)
- gna11.L (guanine nucleotide binding protein (G protein), alpha 11 (Gq class) L homeolog)
- gna11.S (guanine nucleotide binding protein (G protein), alpha 11 (Gq class) S homeolog)
- gnaq.L (guanine nucleotide binding protein (G protein), q polypeptide L homeolog)
- gnaq.S (guanine nucleotide binding protein (G protein), q polypeptide S homeolog)
- guca1a.L (guanylate cyclase activator 1A L homeolog)
- guca1a.S (guanylate cyclase activator 1A S homeolog)
- guca1al.L (guanylate cyclase activator 1A like L homeolog)
- guca1bl.S (guanylate cyclase activator 1B like S homeolog)
- guca1c.L (guanylate cyclase activator 1C L homeolog)
- guca1c.S (guanylate cyclase activator 1C S homeolog)
- lyar.L (Ly1 antibody reactive L homeolog)
- magi2.S (membrane associated guanylate kinase, WW and PDZ domain containing 2 S homeolog)
- ocrl.L (oculocerebrorenal syndrome of Lowe L homeolog)
- ocrl.S (oculocerebrorenal syndrome of Lowe S homeolog)
- pdc.L (phosducin L homeolog)
- rho.2.L (rhodopsin, gene 2 L homeolog)
- rsph9.L (radial spoke head 9 homolog L homeolog)
- sag.L (S-antigen visual arrestin L homeolog)
- sag.S (S-antigen visual arrestin S homeolog)
- smo.L (smoothened, frizzled class receptor L homeolog)
- smo.S (smoothened, frizzled class receptor S homeolog)
- topors.L (topoisomerase I binding, arginine/serine-rich, E3 ubiquitin protein ligase L homeolog)
- topors.S (topoisomerase I binding, arginine/serine-rich, E3 ubiquitin protein ligase S homeolog)
- vcan.L (versican L homeolog)
- wdr19.L (WD repeat domain 19 L homeolog)

Identifier: GO:0097730
Synonyms: immotile cilium; nonmotile cilium
Parent terms: is a cilium
Child terms with annotated genes: 9+0 non-motile cilium (27); 9+2 non-motile cilium (7); non-motile cilium membrane (2)
